Organism: Homo sapiens
Source: PanelApp Australia gene panels (green: diagnostic grade; amber: borderline; red: low evidence)

Genes on the panel (13):
- ATP1A2 (ATPase Na+/K+ transporting subunit alpha 2): red, (monoallelic; Hypokalaemic periodic paralysis) PMID:30423015
- ATP2A1 (ATPase sarcoplasmic/endoplasmic reticulum Ca2+ transporting 1): green, (biallelic; Brody myopathy 601003) PMID:32040565
- CACNA1S (calcium voltage-gated channel subunit alpha1 S): green, (monoallelic; Malignant hyperthermia susceptibility type 5; Hypokalemic periodic paralysis, type 1, 170400) PMID:8004673 PMID:11591859
- CACNB1 (calcium voltage-gated channel auxiliary subunit beta 1): red, (?Malignant hyperthermia susceptibility) PMID:27832566 PMID:8943043
- CASQ1 (calsequestrin 1): red, (monoallelic; Myopathy, vacuolar, with CASQ1 aggregates, MIM# 616231)
- CLCN1 (chloride voltage-gated channel 1): green, (both monoallelic and biallelic; Myotonia congenita, dominant, 160800; Hyperkalemic Periodic Paralysis) PMID:1379744 PMID:7981750
- KCNA1 (potassium voltage-gated channel subfamily A member 1): green, (monoallelic; EA1; Episodic ataxia/myokymia syndrome, 160120) PMID:11026449
- KCNE3 (potassium voltage-gated channel subfamily E regulatory subunit 3): red, (monoallelic; Periodic paralysis) PMID:14504341 PMID:11207363
- KCNJ18 (potassium inwardly rectifying channel subfamily J member 18): red, (monoallelic; Hypokalemic periodic paralysis; {Thyrotoxic periodic paralysis, susceptibility to, 2}, MIM# 613239) PMID:25882930 PMID:27178871
- KCNJ2 (potassium inwardly rectifying channel subfamily J member 2): green, (monoallelic; Hypokalemic Periodic Paralysis, Type 2; Periodic paralysis) PMID:11371347 PMID:12796536
- KCNJ5 (potassium inwardly rectifying channel subfamily J member 5): red, (monoallelic; Andersen-Tawil Syndrome; periodic muscle paralysis) PMID:24574546
- RYR1 (ryanodine receptor 1): green, (monoallelic; Malignant hyperthermia)
- SCN4A (sodium voltage-gated channel alpha subunit 4): green, (monoallelic; Hyperkalemic Periodic Paralysis; Hypokalemic periodic paralysis, type 2, 613) PMID:8385748 PMID:11591859

Panel: Skeletal Muscle Channelopathies
This panel contains genes that encode skeletal muscle channel proteins, and associated with malignant hyperthermia and periodic paralysis (hyperkalemic, hypokalemic/thyrotoxic, normokalemic potassium-sensitive)/congenital myotonia. It is maintained by the Royal Melbourne Hospital and is a consensus panel used by VCGS. This panel has been compared against the Genomics England PanelApp "Skeletal Muscle Channelopathy" panel with all discrepancies resolved, and reciprocal feedback provided to Genomics England, 20/8/20.
Parent terms: is a Neurology and neurodevelopmental disorders
